Organism: Homo sapiens
Source: Harmonizome dataset GO Biological Process Annotations 2025
Set type: biological process
Association: gene-biological process associations from curated gene annotations
Measurement: association by literature curation

Genes (6):
- ECE1 (endothelin converting enzyme 1)
- NIPBL (NIPBL cohesin loading factor)
- GATA3 (GATA binding protein 3)
- STRA6 (signaling receptor and transporter of retinol STRA6)
- SHROOM2 (shroom family member 2)
- TBX1 (T-box transcription factor 1)

Gene set: ear development
The process whose specific outcome is the progression of the ear over time, from its formation to the mature structure. The ear is the sense organ in vertebrates that is specialized for the detection of sound, and the maintenance of balance. Includes the outer ear and middle ear, which collect and transmit sound waves; and the inner ear, which contains the organs of balance and (except in fish) hearing. Also includes the pinna, the visible part of the outer ear, present in some mammals. (Gene Ontology, GO_0043583)
Link: http://amigo.geneontology.org/amigo/term/GO:0043583
